# galactose epimerase deficiency

Organism: Rattus norvegicus
Source: Alliance of Genome Resources disease annotations
Evidence codes: IEA electronic annotation

A galactosemia that has material basis in homozygous or compound heterozygous mutation in the GALE gene on chromosome 1p36.11.

Associated genes (1):
- Gale (UDP-galactose-4-epimerase): implicated via orthology, IEA based on GALE (Hsa)

Identifier: DOID:0111458
Synonyms: epimerase deficiency galactosemia; epimerase deficiency galactosemias; GALAC3; galactose epimerase deficiencies; Galactosemia 3; Galactosemia III
Parent terms: is a autosomal recessive disease; is a galactosemia
